# PMC3445623 F2

Organism: Homo sapiens
Source: Enrichr library PFOCR Pathways 2023
Set type: genes read from a pathway figure of a published paper
Resource: https://pfocr.wikipathways.org/

Genes (9):
- G6PC1 (glucose-6-phosphatase catalytic subunit 1)
- GRB2 (growth factor receptor bound protein 2)
- GRIP1 (glutamate receptor interacting protein 1)
- HDAC3 (histone deacetylase 3)
- IGFBP1 (insulin like growth factor binding protein 1)
- PELP1 (proline, glutamate and leucine rich protein 1)
- PGR (progesterone receptor)
- SRC (SRC proto-oncogene, non-receptor tyrosine kinase)
- TBP (TATA-box binding protein)

Study: PMC3445623
